Organism: Homo sapiens
Source: Harmonizome dataset DGIdb Drug Targets 2026
Set type: drug
Association: protein-drug associations by data aggregation and curation
Measurement: association by data aggregation

Genes (7):
- TRAP1 (TNF receptor associated protein 1)
- TSC1 (TSC complex subunit 1)
- EML4 (EMAP like 4)
- HSP90AA1 (heat shock protein 90 alpha family class A member 1)
- HSP90AB1 (heat shock protein 90 alpha family class B member 1)
- ALK (ALK receptor tyrosine kinase)
- JAK2 (Janus kinase 2)

Gene list: LUMINESPIB
Link: https://dgidb.org/results?searchType=drug&searchTerms=LUMINESPIB
